Organism: Homo sapiens
Source: Harmonizome dataset GO Biological Process Annotations 2023
Set type: biological process
Association: gene-biological process associations from curated gene annotations
Measurement: association by literature curation

Genes (8):
- ADAM17 (ADAM metallopeptidase domain 17)
- CITED2 (Cbp/p300 interacting transactivator with ED-rich tail 2)
- FADD (Fas associated via death domain)
- NKX2-5 (NK2 homeobox 5)
- PCID2 (PCI domain containing 2)
- PITX2 (paired like homeodomain 2)
- RIPK3 (receptor interacting serine/threonine kinase 3)
- TCF21 (transcription factor 21)

Gene set: spleen development
The process whose specific outcome is the progression of the spleen over time, from its formation to the mature structure. The spleen is a large vascular lymphatic organ composed of white and red pulp, involved both in hemopoietic and immune system functions. (Gene Ontology, GO_0048536)
Link: http://amigo.geneontology.org/amigo/term/GO_0048536
